LINC02422
Homo sapiens, Enrichr library lncHUB lncRNA Co-Expression

Set type: genes whose expression correlates most with the named gene across public RNA-seq samples
Resource: https://amp.pharm.mssm.edu/lnchub/

Genes (100):
PARP15, TCL1A, HVCN1, CD27, TNFRSF13B, ZNF831, BTK, CD53, RHOH, CLECL1, CD79A, LY9, FCRL1, FCMR, PTPRCAP, FCRL3, TIGIT, CCR7, CORO1A, GPR18, MEF2B, CSK, CYTIP, FCRL4, PATL2,
SLAMF6, GP1BA, LPXN, CCL21, ZNF80, CLEC2D, GRAPL, NCF1, CR2, SMAP2, PCED1B, TNFRSF13C, ZC3H12D, NIBAN3, TLR9, LTB, KBTBD8, ELL3, HCLS1, ACAP1, FCRL2, CNR2, CD19, ARHGAP30, IL21R,
IKZF3, SASH3, PTPN6, ARHGAP25, CD79B, POU2AF1, TNFRSF17, P2RX5, SIT1, SHISAL2A, FCRL5, BLK, ICAM3, POU2F2, CD72, RASAL3, IL16, IRF8, VPREB3, TLR10, NFKBID, MAP4K1, PAX5, MCOLN2, FCER2,
GRAP, SP140, CD37, GPSM3, CLEC17A, HLA-DOB, CD22, LIMD2, ARHGAP9, MS4A1, WAS, TMC8, FGD2, NCR3, JAK3, RAC2, BORCS8-MEF2B, TBC1D10C, KLHL6, BTLA, CD48, GCSAM, WDFY4, P2RY10, DTX1
